Organism: Homo sapiens
Source: Enrichr library Rare Diseases GeneRIF ARCHS4 Predictions
Set type: genes associated with a disease
Resource: https://www.ncbi.nlm.nih.gov/gene/about-generif

Genes (200):
FRAS1, TMEM97, RGMA, FBN3, GPC4, KIF1B, SOX2, C13orf42, PSIP1, NASP, PTPRG, MTA3, MDK, TSPAN6, SFRP1, IL17RD, RCOR2, GREB1L, EFS, SEPHS1, GULP1, GLI2, FBXL7, NIPSNAP1, IGF2BP1,
YWHAE, EXTL3, SOX1, PTPN13, IGLON5, VRTN, CBX2, ANOS1, LRP6, FGFR1, HNRNPA1, NLGN4X, HMGB3, SKIDA1, KLHL23, ZIC2, AASS, PRTG, SLC7A3, RND2, NXN, STOX2, ZIC3, NUCKS1, PSAT1,
SALL2, AFDN, RBPMS2, LRRN1, CECR2, FAM171A2, ZNF532, FGFBP3, CBX1, MPDZ, ZFTA, CSRP2, HMGA2, JAM3, SOX21, TCF7L1, ACVR2B, MEST, NINL, CRB2, ENAH, PTN, ZSCAN10, ZNF521, TRIM71,
CLDN6, RCN2, IGF2BP2, PLEKHG4B, NLGN2, HIP1, SOX12, IGDCC3, IPO5, ALDH7A1, COL4A5, ZNF462, SMO, PATZ1, SP8, TRIM24, PTPRS, TSPAN11, CNTFR, IGFBP2, SEPTIN2, CDON, LRIG1, QSER1, IGF2BP3,
TMEM98, MARCKSL1, TSPAN18, LLGL1, QKI, CACNG7, COL26A1, PIMREG, MAGI1, PODXL, POU3F3, MACROH2A2, MYH10, CHD7, CENPV, L1TD1, COL2A1, B4GALNT4, WSCD1, TMSB15A, PARD3, ADAMTS7, TEAD2, VANGL2, FZD7,
USP44, SEMA6A, GLI3, PHC1, TMEFF1, FZD2, TENM3, TNRC6A, ARID3B, CTBP2, LIN28B, BCL9, DNMT3B, OTX2, LIN28A, DBN1, ZNF423, DPYSL4, ZNF618, FZD3, SH3PXD2B, WASF3, TTYH1, DNMT3A, ZFP42,
BMPR1A, ZMYM3, MEX3A, CACHD1, MEGF8, SEMA5B, NES, NR6A1, ADGRL2, CSNK1E, AUTS2, DPYSL3, HNRNPA0, NAP1L1, AIF1L, AGPAT4, SMARCA4, TET1, MFAP2, CDH2, BOC, GJC1, MID1, SMOC1, NYNRIN,
SALL1, MAGED4B, PCGF2, LOC102724560, SINHCAF, SMARCC1, SFRP2, DCHS1, NEO1, ITSN1, ZIC1, COL4A6, MEGF10, GLDC, SALL3, CBX5, SALL4, SLC16A1, ZIC5, SOX3, ILF3, SDK2, NT5DC2, NFATC4, ZNF219

Gene set: Holoprosencephaly
